endodermal cell fate specification
Sus scrofa, Gene Ontology annotations

The cell fate determination process that results in a cell becoming capable of differentiating autonomously into an endoderm cell in an environment that is neutral with respect to the developmental pathway; upon specification, the cell fate can be reversed.

Identifier: GO:0001714
Synonyms: endoderm cell fate specification
Parent terms: is a cell fate specification; part of endodermal cell fate commitment
Aspect: biological process
Evidence codes: IBA biological aspect of ancestor; IEA electronic annotation

Genes annotated directly (2):
- EOMES (eomesodermin): involved in, IBA
- SOX17 (SRY-box transcription factor 17): involved in, IEA
